Organism: Rattus norvegicus
Source: miRDB v6.0
Method: targets predicted by MirTarget, scored from 50 to 100; a score above 80 is most likely real

Predicted targets, score 80 to 90 (3):
- Nabp1 (nucleic acid binding protein 1)
- Mtor (mechanistic target of rapamycin kinase)
- Fzd8 (frizzled class receptor 8)

Predicted targets, score 90 to 100 (5):
Ap1ar Fgfr3 Hs3st2 Kbtbd8 Smarca5

microRNA: rno-miR-100-5p
